GO term: positive regulation of mitotic division septum assembly
Species: Nakaseomyces glabratus CBS 138
Database: Gene Ontology annotations
Description: Any process that activates or increases the frequency, rate or extent of mitotic division septum formation. Division septum formation is the assembly and arrangement of a septum that spans the plasma membrane interface between progeny cells following cytokinesis.
Identifier: GO:0140281
Synonyms: activation of division septum formation involved in mitotic cell cycle; activation of formation of division septum involved in mitotic cell cycle; activation of mitotic division septum assembly; activation of septin assembly and septum biosynthesis involved in mitotic cell cycle; activation of septin assembly and septum formation involved in mitotic cell cycle; positive regulation of division septum formation involved in mitotic cell cycle
Parent terms: is a positive regulation of division septum assembly; is a regulation of mitotic division septum assembly; is a positive regulation of mitotic cytokinetic process
Regulates: positively regulates mitotic division septum assembly
Aspect: biological process
Evidence codes: IEA electronic annotation

Genes annotated directly: acts upstream of or within, IEA (5):
- CAGL0I09218g
- CAGL0J11638g
- CAGL0M11968g
- CNA1
- TEM1 (Ras family GTPase TEM1)
